# circadian behavior

Organism: Danio rerio
Source: ZFIN single-gene phenotypes, by affected structure or process
Aspect: biological process

The specific behavior of an organism that recurs with a regularity of approximately 24 hours.

Genes whose perturbation gives this phenotype (6):
- atp7a (ATPase copper transporting alpha): (process quality) atp7a<gw71/gw71> ZDB-PUB-180606-2
- lpar3 (lysophosphatidic acid receptor 3): (disrupted) lpar3<cy52/cy52> ZDB-PUB-200426-2
- nmur3 (neuromedin U receptor 3): (disrupted) nmur3<ct829/ct829>; ct830Tg/+ ZDB-PUB-160219-7; (disrupted) nmur3<ct829/+>; ct830Tg ZDB-PUB-160219-7
- nr3c1 (nuclear receptor subfamily 3, group C, member 1 (glucocorticoid receptor)): (disrupted) nr3c1<s357/s357> ZDB-PUB-160219-7; (disrupted) nr3c1<s357/s357>; ct830Tg/+ ZDB-PUB-160219-7; (disrupted) nr3c1<s357/+>; ct830Tg/+ ZDB-PUB-160219-7
- pycr1a (pyrroline-5-carboxylate reductase 1a): (disrupted) pycr1a<cy51/cy51> (AB) ZDB-PUB-190517-1
- scn1lab (sodium channel, voltage-gated, type I like, alpha b): (disrupted) scn1lab<s552/s552> ZDB-PUB-170817-5

Further genes annotated to more specific terms (17):
- aanat2 (aralkylamine N-acetyltransferase 2)
- bhlhe40 (basic helix-loop-helix family, member e40)
- bsx (brain specific homeobox)
- camk1gb (calcium/calmodulin dependent protein kinase IGb)
- dbh (dopamine beta-hydroxylase (dopamine beta-monooxygenase))
- hcrtr2 (hypocretin receptor 2)
- ints1 (integrator complex subunit 1)
- katnal2 (katanin p60 subunit A like 2)
- kcnh4a (potassium voltage-gated channel subfamily H member 4a)
- lepa (leptin a)
- npy (neuropeptide Y)
- nr1d1 (nuclear receptor subfamily 1, group d, member 1)
- nr3c2 (nuclear receptor subfamily 3, group C, member 2)
- per2 (period circadian clock 2)
- pigq (phosphatidylinositol glycan anchor biosynthesis, class Q)
- pitpnc1a (phosphatidylinositol transfer protein cytoplasmic 1a)
- stxbp1a (syntaxin binding protein 1a)

Identifier: GO:0048512
Synonyms: circadian rhythm behavior
Parent terms: is a rhythmic behavior; is a circadian rhythm
Child terms with annotated genes: circadian sleep/wake cycle process (9); circadian sleep/wake cycle (10); locomotor rhythm (8)
